Organism: Homo sapiens
Source: ChEA3 tissue library, muscle
Content: genes co-expressed with the factor in samples of this tissue

Co-expressed genes (300):
SLC35E3, CA5A, OR7D2, FAM221A, IDO2, RP11-307A17.2, ZNF793, SLC27A5, ACBD7, PDE6A, SSTR2, ZC3H12D, RASEF, KIF6, NIBAN3, RP11-111M22.2, YWHAQP5, NCMAP, SPN, SLC14A2, RP11-169L17.3, KIR3DX1, SLC26A8, LRRC57, RP11-10O17.1,
ZNF788P, FAM228B, HCAR1, OLA1P3, ZBTB8B, MTO1, ANXA13, ATP9B, TCF23, SLFN12L, IKZF3, C12orf60, ZNF347, AC008072.1, CCDC30, ZNF506, RILPL2, HINFP, C2orf81, PLEKHD1, NOPCHAP1, RPAP2, TSLIG3C, ZNF26, RP11-74M13.4,
RP1-76C18.1, CYP3A5, C4BPB, ADAMTSL3, CATSPERG, EFCAB3, SLC19A4P, WDPCP, CCDC125, SPINK9, KIAA1328, MTCO1P25, KLRD1, NPFFR1, FRK, CCL22, AL023806.1, RP11-44F14.1, ORC4, HELB, FAM241A, SULT1B1, TSPAN10, RP11-455G16.1, GSTO2,
RDH16, MOBP, PEX26, ADGRF1, RP11-226E21.4, TMEM192, C12orf76, FSIP2, KIAA2012, AC110926.4, FAM227A, CYP4F8, CYB5R5, UPB1, AC073065.3, KPNA5, C4orf36, GOLGA6L22, ZNF562, INO80C, KYNU, ZKSCAN3, MYT1L, PARP15, TEX9,
MARVELD3, GLB1L3, HYKK, GALR1, TPH2, CHST12, MTRFR, MYO15A, ZNF471, ASB3, RP5-1000K24.2, RP11-536C10.3, DNAAF1, NOS2P3, IYD, SH2D3A, FOXL2NB, RPS6KA5, TMEM212, CDKL5, AKR1B15, SFT2D2, HERC2P8, WDR31, LILRA2,
RP11-809N15.3, HERC2P5, CYB5R4, CLN5, INTU, UNC80, REDIC1, ZNF101, LCLAT1, MCF2L2, TCAF2, BLOC1S6, ZNF713, WNT9B, SLC22A25, ODF2L, ZNF670-ZNF695, MIPOL1, SLC37A2, GNRHR2, ASTN2, LRRTM4, STK33, TMEM236, DPY19L2P2,
ZNF519, SPATA6L, PCDHA4, PPP5D1P, ITK, SACK1F, ERVW-1, PLPP2, SPEF2, WHAMMP2, WTIP, CFAP54, CCDC122, CLN3, RAD51D, CEP43, SFXN2, ZSCAN30, CRYBB2P1, C8orf34, FAM47E, ACSM2A, RP11-124L9.2, TBC1D8B, FTO,
POU2AF1, GYG2P1, DISP2, NANOGP1, EYS, CFAP69, ATXN3, AL354828.1, ZNF493, HLA-DQA1, SLC6A20, FRRS1L, TMEM45A, CTCFL, RP11-47I22.4, ALG11, POTEC, KLF8, RP11-308D16.2, ZNF716, C15orf40, SIGLEC8, OPHN1, ADH4, STK3,
ZNF445, KCTD19, MORC4, ZNF527, LPO, LYPD5, PATE4, ABHD12B, HRG, PLA2G4D, WHAMMP3, CA5B, ZNF665, GFOD2, SIGLEC10, APOL4, MAB21L3, PGM5P2, CA6, PRDM7, GRM6, SRD5A1, ANKLE1, SULT1C5P, KLHL6,
SLC5A5, TOGARAM2, PGBD2, ZDHHC15, SHC4, RP11-153M7.3, NXNL2, IGFL4, CCDC169, BCAS4, IL10, RNFT2, CAPS, LINC02898, CEACAM22P, ZNF891, IARS2P1, RP11-444E17.6, B4GALNT2, IQCF3, RP11-386I23.1, CCDC148, RP11-551L14.4, ARHGAP42P4, FBXO48,
TBC1D32, ZC3H11D, ZNF200, SCIN, HTN1, PON3, POU5F2, ANKRD36BP2, NWD1, CYSLTR1, XRCC2, AC008132.13, DCDC1, NEDD4, PDE12, CHST6, FCRL5, ZNF780A, ZNF470, HLA-L, BCL2L14, TESPA1, OLA1P2, FGF13, CTC-281F24.3,
CCDC144A, GABPB2, FBXO15, NANOG, CSMD3, GLIPR1L2, GOLGA8R, ZFP14, DELEC1, CCR4, ZNF382, FAM135B, MACROD2, PPIAL4G, WDR93, ZNF37BP, EFCAB11, DZANK1, EFHC1, TPTE2P2, HHLA1, UGT1A1, HSD17B2, TMC2, RP11-153I24.5

Transcription factor: GFI1B (growth factor independent 1B transcriptional repressor)
